# guanosine-3',5'-bis(diphosphate) 3'-diphosphatase activity

Organism: Dictyostelium discoideum
Source: Gene Ontology annotations
Aspect: molecular function
Evidence codes: IBA biological aspect of ancestor; IEA electronic annotation

Catalysis of the reaction: guanosine 3',5'-bis(diphosphate) + H2O = diphosphate + GDP + H+.

Genes annotated directly (1):
- spoT (guanosine polyphosphate pyrophosphohydrolase): enables, IEA; IBA

Identifier: GO:0008893
Synonyms: guanosine-3',5'-bis(diphosphate) 3'-diphosphohydrolase activity; guanosine-3',5'-bis(diphosphate) 3'-pyrophosphohydrolase activity
Parent terms: is a diphosphoric monoester hydrolase activity
